# otolith mineralization

Organism: Gallus gallus
Source: Gene Ontology annotations
Aspect: biological process
Evidence codes: IBA biological aspect of ancestor; IEA electronic annotation

The precipitation of specific crystal forms of calcium carbonate with extracellular matrix proteins in the otolith organs of the vertebrate inner ear.

Genes annotated directly (3):
- A0A8V0X186: involved in, IEA
- OC90 (otoconin 90): involved in, IEA
- OTOP1 (otopetrin 1): involved in, IBA

Further genes annotated to more specific terms (1):
- ATG4B (autophagy related 4B cysteine peptidase)

Identifier: GO:0045299
Parent terms: is a biomineral tissue development; is a animal gross anatomical part developmental process; part of otolith development
Child terms with annotated genes: otolith mineralization completed early in development (1)
